Disease: Sengers syndrome
Species: Saccharomyces cerevisiae S288C
Database: Alliance of Genome Resources disease annotations
Description: A mitochondrial DNA depletion syndrome that is characterized by congenital cataracts, hypertrophic cardiomyopathy, skeletal myopathy, exercise intolerance, and lactic acidosis, but normal mental development, and has material basis in autosomal recessive inheritance of homozygous or compound heterozygous mutation in the acylglycerol kinase gene on chromosome 7q34.
Identifier: DOID:0080132
Synonyms: cataract and cardiomyopathy; mitochondrial DNA depletion syndrome 10; mitochondrial DNA depletion syndrome 10 (cardiomyopathic type); MTDPS10
Parent terms: is a cardiomyopathy; is a autosomal recessive disease; is a mitochondrial DNA depletion syndrome; is a cataract
Evidence codes: ISS sequence or structural similarity

Associated genes (1):
- PET9 (ADP/ATP carrier protein PET9): implicated, ISS based on SLC25A4 (Hsa) PMID:29688796
